# X-linked deafness 6

Organism: Mus musculus
Source: Alliance of Genome Resources disease annotations
Evidence codes: IEA electronic annotation

An X-linked nonsyndromic deafness characterized by severe bilateral sensorineural hearing loss with cochlear malformation in males and mild to moderate hearing loss in females with later onset that has material basis in mutation in the COL4A6 gene on chromosome Xq22.3.

Associated genes (1):
- Col4a6 (collagen, type IV, alpha 6): implicated via orthology, IEA based on COL4A6 (Hsa)

Identifier: DOID:0111740
Synonyms: COL4A6-RELATED CONDITION; DEAFNESS, X-LINKED 6; DFNX6; HEARING LOSS, X-LINKED 6
Parent terms: is a X-linked nonsyndromic deafness
